Organism: Mus musculus
Source: Enrichr library Mouse Gene Atlas
Set type: genes expressed above or below average in a tissue or tissue sample
Resource: http://biogps.org/downloads/

Genes (317):
1110050P16Rik, 1700018P08Rik, 1700023D09Rik, 1700025K04Rik, 2210011K15Rik, 2300010F08Rik, 2310061G22Rik, 2310069B03Rik, 2610028L16Rik, 2610035F20Rik, 2610312I10Rik, 2700046A07Rik, 2900006B11Rik, 2900017F05Rik, 2900052N01Rik, 2900064B16Rik, 3100003L13Rik, 3100003M19Rik, 3110005L21Rik, 3110053B16Rik, 3222402N08Rik, 4833439L19Rik, 4921504P05Rik, 4921525D07Rik, 4930402C16Rik,
4930428O21Rik, 4930445G23Rik, 4930478M09Rik, 4930578M01Rik, 4930592A05Rik, 4932435O22Rik, 4932702M13Rik, 4933407A17Rik, 4933417C20Rik, 4933437I04Rik, 5430400D12Rik, 5430420F09Rik, 5530400N10Rik, 5730407I07Rik, 5730410E19RIK, 5830453K13Rik, 5930430L01Rik, 6030427F01Rik, 6030438J01, 6430537K16Rik, 6720403M19RIK, 6820445E23Rik, 9030218A15Rik, 9030409K20Rik, 9030613N10Rik,
9230106L01Rik, 9330177L23RIK, 9330185C12Rik, 9430014N10Rik, 9430047L24Rik, 9430085L16Rik, A130004G07RIK, A230009B12Rik, A230055J12RIK, A230102O21Rik, A330001L22Rik, A630039O03Rik, A730020M07Rik, A730062M13Rik, A830021K08Rik, A830021M18Rik, AA986695, Adamts5, Akap17b, Ank3, Ankrd44, Apcdd1, Arhgef10, Arhgef12, Arhgef15,
Atp9a, AU015858, AU019752, AU021001, AU023386, AV249152, AW551984, B230204H03Rik, B3glct, B830004H01Rik, B930036G03Rik, B930093H17Rik, BC031361, Best2, Bmp2, C030005H24Rik, C030013D06Rik, C030043A13Rik, C130057M05Rik, C230007H23Rik, C230035I16Rik, C530014P21Rik, C630043F03Rik, C730034F03Rik, C76132,
C77494, C77717, C78452, C79130, C79490, C79557, C79685, C79946, C80143, C80893, C80993, Cab39l, Cachd1, Cdc14a, Cdon, Cfap251, Cgnl1, Chrdl1, Chrnb4, Clec18a, CML3, Col23a1, Col9a3, Cp, Creb5,
Crhbp, Ctnnd1, Cys1, D19Ertd132e, D19Ertd200e, D2Ertd239e, D2Ertd282e, D330005C11Rik, D330022H12Rik, D530015H24Rik, Dach1, Dbx2, Dct, Defb11, Defb9, Dimt1, Dio3os, Dkk3, Dll1, E230012J19Rik, Efemp1, Efna5, Epn2, Etl4, Fam181b,
Fbln1, Fbln2, Fbn1, Fgd1, Fhdc1, Fign, Fmn2, Foxp2, Fras1, Frem1, Galr1, Gapvd1, Garem1, Gfpt2, Gja1, Gjc1, Gldc, Gli2, Gli3, Gm13526, Gm16527, GM3626, Gm4371, Gm6936, Gm9799,
Gm9925, Gpc6, Gpr107, Greb1l, Gucy2e, H2bc18, H2bc21, Hs3st3a1, Hunk, Ift25, Iftap, Igf1r, Il17rd, Il33, Itgav, Kcnj3, Kcnq4, Kiss1r, Ldlr, Lhfpl2, Tgs1, LOC100502624, LOC100503998, LOC100504312, LOC100504497,
LOC100504740, LOC319460, LOC668917, Lrba, Ltbp1, Ltbp3, Lypd6, Mab21l2, Mfap2, Mfsd11, Mgll, Minar2, Mpdz, Mroh1, Msi2, Msx2, Nasp, Nectin1, Nectin3, Niban1, Nkd2, Nr2f1os, Nr2f2, Nxph3, Ociad2,
Opn4, Pax6, Pax6os1, Pcdhb12, Pcdhb15, Pcdhb16, Pcdhb21, Pcdhb9, Pclaf, Pdzrn3, Per3, Pik3ca, Pkp4, Plcb4, Plekha1, Plekha7, Plekhb2, Plekhh2, Plekhm2, Ppfibp1, Ppih, Ppm1h, Prdm10, Prelid2, Rax,
Ptch2, Ptdss2, Ptprk, Rab11fip4, Rab3d, Ralgps1, Rbm20, Rcor3, Reln, Rgs6, Rmst, Rnf213, Safb, Sbf2, Serpina3n, Shisa2, SI, SIP1, Slc13a4, Slc18a1, Slc22a8, Slc26a4, Slc35f3, Slc4a4, Slc4a5,
Slc6a6, Slc9d1, Slk, Sned1, Sorcs1, Sox9, Spock1, Spon1, Stxbp4, Tada3, Tbc1d9b, Tbx22, Tcf7l1, Tenm4, Tgfb2, Thap4, Tmc1, Tmed5, Tmem132c, Tnrc18, Trim9, Trpm1, Trpm3, Tspan10, Tyr,
Tyrp1, Unc5c, Vash1, Vcan, Vps35l, Vsig10l, Wdfy4, Whrn, Wiz, Zfp111, Zfp467, Zfp618, Zfr2, Zic1, Zic2, Zic4, Zscan29

Set: ciliary bodies
